# PMC10363146-41598 2023 38681 MOESM1 ESM.pdf-469-RFX2 RFX2

Organism: Homo sapiens
Source: Enrichr library Rummagene transcription factors
Set type: gene sets mined from supplementary tables of open-access papers
Resource: https://rummagene.com/

Genes (24):
ACVR1, AOAH, CFL1, CRK, DLX2, FUT7, GATA6, GLIPR1, IFNGR1, IRF2BP2, LTB4R, NFKBIA, NID1, NUMBL, PITPNC1, PTHLH, PTRH2, SEC23IP, SENP2, SH2B3, SLC17A9, TEX10, VCL, WARS1

Study: PMC10363146
